Organism: Homo sapiens
Source: DisGeNET, all sources
Class: Disease or Syndrome

Score below 0.1, mostly text-mined (7):
CDKN2A KRT17 SLC6A4 TP53 ARHGEF1 CD276 H3P10

Disease: Neurodermatitis
UMLS: C0027822
